Organism: Homo sapiens
Source: MSigDB 2026.2.Hs, GO molecular function

Members (6):
ACVR1C, CFC1, CFC1B, CRIPTO, CRIPTO3, DAND5

Gene list: GOMF_NODAL_BINDING
nodal binding
Exact source: GO:0038100
